Set: Skin Manifestations
Species: Homo sapiens
Database: Enrichr library DisGeNET
Set type: genes associated with a disease
Resource: https://www.disgenet.org

Genes (15):
- ACAD8 (acyl-CoA dehydrogenase family member 8)
- COX8A (cytochrome c oxidase subunit 8A)
- CYP1A1 (cytochrome P450 family 1 subfamily A member 1)
- EGFR (epidermal growth factor receptor)
- FGFR3 (fibroblast growth factor receptor 3)
- GGCX (gamma-glutamyl carboxylase)
- GJB2 (gap junction protein beta 2)
- GSTM1 (glutathione S-transferase mu 1)
- GSTT1 (glutathione S-transferase theta 1)
- IL33 (interleukin 33)
- NT5E (5'-nucleotidase ecto)
- PLEC (plectin)
- TBC1D24 (TBC1 domain family member 24)
- TNF (tumor necrosis factor)
- VEGFA (vascular endothelial growth factor A)
